Gene list: endometrial disease
Species: Homo sapiens
Database: Harmonizome dataset DISEASES Text-mining Gene-Disease Association Evidence Scores
Set type: disease
Association: gene-disease associations from automated text-mining of biomedical literature
Measurement: association by text-mining

Genes (144):
PGF HP HPR IFI30 NUDCD2 TCEAL4 SERPINH1 DSPP MYL7 EHD4 PTGES TLR4 BZW1 SULT1B1 PKIB GNRH1 SDC1 CXCL8 TLR1 DDHD2 ARHGEF2 PSTPIP2 GOT1 PTGS2 GOT2
FOXRED1 KCTD11 CD79A CD4 LY96 S100A14 GNPTG SUCLG2 GPLD1 MYO1E SPRR3 PTGES3 IL1B NCAM1 PGR PTGER2 TLR6 GZMK PXDN GIN1 OXTR IGF1 IL1A GPC3 GGCT
FBXO42 GPX3 SLC43A2 MIB2 TLR2 ADD3 PTGES2 PDZK1 MAPK10 NCS1 MGAM ORM1 CXCL1 DPEP1 KAT8 CD68 OR10T2 HRC SELPLG STIL CXCL5 PLOD2 ESR1 IGLV5-52 ALB
ADD2 HLA-DQB1 SEMA6C CD3E TNF GPR83 LARS1 NPTXR TIRAP IL1R2 TSPO SLC67A1 MEPE GRHL1 S100A8 EHF CKMT1A CKMT2 IGFBP2 OR6B2 GGT1 MX2 CRP CKMT1B CLDN11
ISG20 MX1 CD163 LST1 FPGS IFIH1 PTGER4 PRDX6 B3GAT1 SFRP4 IFNG ATP1A1 HOXA10 IFNAR1 GNLY IL1RN S100A9 CKB PTGIS IL6 TXNL4B OR10K1 IFNAR2 TYMP AKR1C3
SIRPA ITGAL SELL INS TTR GYPC SPTB S100A12 IL1R1 PER2 PTGIR TBX1 GUSB HLA-B NGF CHRFAM7A MPO CKM DNASE1
